Organism: Mus musculus
Source: MSigDB 2026.2.Mm, GO biological process

Members (999):
Fxyd3, Cep85, Tead1, Ubash3b, Chtf18, Sez6l, Maged1, Fem1a, Muc4, Ptk2b, Tmem225, Prtn3, Crkl, Dab2ip, Lepr, Tnfrsf4, Vps25, Snx13, Ggnbp2, Mast3, Sez6l2, Dnajb11, Map3k7, Usp9x, Notch2,
Rbl1, Vipr2, Adrm1, Prkar1b, Psmc4, Serpina1e, Alox5, Abi1, Oprm1, Bccip, Serpinb13, Cacna1f, Tsc1, Kcne2, Pibf1, Fzd8, Tor1aip1, Fmr1, Pxk, Arhgap42, Pln, Ldb2, Plcg2, Rcc2, Sipa1l1,
Ankrd54, Sod1, Sox11, Ucn, Hipk3, Rap1a, Mtnr1b, Pim1, Nr4a2, Ppp1r17, Ccnyl1, Stimate, Sln, Pkn1, Pla2g5, Ripk1, Blm, Sesn2, Ntsr1, Stk11, Ppp1r3f, Wnt9b, Ltf, Evi5l, Nrbf2,
Kcnc1, Zfas1, Pabpn1, Zbtb7a, Ddx11, Sgsm3, Rhog, Gnal, Plscr1, Clec12b, A2m, Pou4f1, Sfn, Zeb2, Creb3, Pxn, Traf2, Sp7, Psmc3, Akap6, Sfrp2, Tnnt2, Rb1, Hipk1, Asap3,
Cand1, Tbc1d20, Ilrun, Itgb1bp1, Snx27, Axin2, Tpm1, Foxc1, Ptafr, Atp2a1, Ednra, Apoa1, Epha4, Adam22, Chn1, Htr3a, Tcaf1, Lrrc52, Ccn1, Crhbp, Pink1, Adarb1, Nlrc5, Dscc1, Smyd3,
Wdr59, Bcl2, Wdr24, Tmbim1, Prkag1, Mink1, Gapdh, Odam, Stox1, Ralgapb, Csf1, Spry2, Gstp1, Prkn, Rapgef3, Akt1s1, Ptprf, Ager, Aida, Oxa1l, Rap2b, Ldb1, Fgf13, Eef1a2, Plin5,
Stac3, Inppl1, Mtor, Oas1e, Plxnb2, Ksr1, Gm2a, Lypla1, Cab39, Nqo1, Fam3c, Rgs6, Ripk3, Cops8, Hipk2, Akt2, Igtp, Dnajc3, Hif1a, Cdkn1a, Ect2, Errfi1, Ralbp1, Arg2, Trib3,
Sirt2, Map2k2, Fgfr3, Camkk1, Calm2, Rph3a, Hnrnpu, Zfyve28, Txn1, Tigar, Ralgapa2, Dtx3l, Rfc3, Snx18, Casp3, Gab1, Angptl8, Spry1, Dvl2, Gata3, Gprc5b, Polg2, Arhgap11a, Cacna2d1, Phactr4,
Ptprn2, Arrdc3, Gzma, Arhgef16, Rrp1b, Arl2, Tlr1, Chrna7, Prkag2, Cenpe, Calca, Kif5b, Stac2, Icam1, Btg1, Pkig, Mst1r, Fgd2, Prkca, Men1, Mmut, Selenon, Il1rn, Ripor2, Antxr1,
Rgs4, Pkd2, Slc25a4, Firrm, Usp44, Ric1, Mad2l1, Cemip, Nr3c2, Nek10, Cga, Diaph3, Ezh2, Stim1, Kcnab1, Map3k4, Lyn, Pdcd4, Psmd8, Rgs7, Ptprc, Cxcr2, Rab3gap2, Arap1, Jtb,
Wnk2, Oprl1, Lrp8, Strit1, Prss22, Pycard, Cacng8, Scrib, Eif2b1, Cripto, Prrt1, Fxn, Pirt, Fgf1, Hspa8, Crk, Apc2, Szt2, Chp1, Rcn3, Kalrn, Grn, Unc119, Nedd9, Rab11fip2,
Pdgfb, Midn, Rfc4, Ptprj, Wapl, Adnp, Crh, Slurp2, Tlr4, Pclo, Abr, Prkar2b, Ccdc159, Rbl2, Prlr, Cdkn1b, Dennd1b, Psmd12, Apoa2, Angpt1, Rasgrp2, Ppp2r3c, Oas1a, Gckr, Mapk7,
Kcnc2, Dnajc24, Plxnb1, Coro1c, Lime1, Insr, Sfrp5, Il7, Trib2, Ppm1e, Ghrhr, Gskip, Syk, Gusb, Eif2s1, Cdc6, Arhgef7, Dnajc9, Trim21, Ublcp1, Id2, Rasgrp1, Serpinb8, Acp4, Csf1r,
Rack1, Epm2a, Grem2, Epo, Lep, Adar, Jak2, Spink6, Capn1, Abi2, Tmem64, C1qtnf9, Tor1aip2, Prkcz, Cacng7, Myc, Bag4, Casr, Higd1a, Prdx3, Ptpn5, Fem1b, Rps6kb1, Irgm2, Dlg4,
Ddr2, Map3k5, Dock9, Pik3ca, Rfk, Nup62, Eppin, Bin1, Capzb, Psmd7, Psmd2, Fzr1, Syngr3, Cav3, Arpp19, Zfp90, Slc6a4, Jsrp1, Spink1, F2rl1, Thy1, Tank, Nos1, Pip5k1a, Epha2,
Ccnb1, Pate1, Pnlip, Prkg1, Nek7, Slc18a2, Drd1, Prkcd, Emp2, Orai1, Tsg101, Fgf14, S100a1, Axin1, Cacnb2, Parp9, Sfrp1, Rpl5, Prkar1a, Rgs10, Mtmr9, Pkia, Ror2, Sirt3, Cox11,
Chtop, Mtss2, Mettl13, Cdk5rap2, Lrrk2, Psmc2, Spink2, Kit, Gnai3, Sco1, Pou4f2, Socs4, Evi5, Kif14, Gadd45g, Amph, Cacng3, Trex1, Ap3b1, Oas1h, Rap2c, Mmd2, Map3k1, Cnih3, Cdk5rap3,
Spink5, Tbc1d15, Daxx, Kcnj11, Ppp1r3g, Cdc14b, Napa, Ramp3, Rtraf, Zdhhc21, Itgb3, Als2, Akap9, Dab1, Chmp6, Slc11a1, Cdk5r1, Map2k3, Adcy10, Cnr2, Grin2a, Il6, Psme3ip1, Psmd1, Sh3bp1,
Trpc6, Gla, Fxyd2, Spdye4a, Npr3, Bcas3, Lats2, Gng7, Banf1, Gpsm1, Arrb2, Npm2, Mex3b, Flt1, Trp73, Spry4, Cep43, Il13, Psen1, Cacng2, Cabp1, Mfsd8, Plcg1, Ahsa1, Ank3,
Cbarp, Apc, Rap1gds1, Nostrin, Calm3, Ecsit, Chtf8, Tbc1d10b, Adipoq, Bcar3, Serpine2, Psmc1, Ip6k2, Apba3, Dag1, Bbs4, Fbxo5, Cacna1d, Psap, Pdcd10, P2rx7, Gpr39, Bmp2, Psmd10, Mid1ip1,
Itga6, Slc37a4, Ndel1, Taco1, Ube2s, Uchl5, Gprc5a, Cdk5, Il10, Pdgfrb, Slc4a1, Bscl2, Smg8, Cdk5rap1, Pde3a, Tnni3, Adcyap1, B3gat3, Serpinb1b, Eif2b4, Gstp2, Nedd4l, Chp2, Dapk1, Fgf10,
Zc3h15, Erbb2, Serpina1a, Cnn3, Bsn, Cass4, Fgr, Sez6, Camk2b, Cyba, Rgs1, Rfc2, Ppp1r42, Tesc, Serpina1d, Hnf4a, Ptpn6, Trpt1, Rd3, Mmd, Tab1, Adora2a, Cdk5r2, Pate4, Zfp622,
Cd300a, Acr, Pcp4, Magi3, Gch1, Nox4, Azin2, Tspyl2, Rtn4r, Sema4d, Etaa1, Ppp2ca, Smo, Stk38, Wnk3, Scn1b, Ubqln1, Nrg1, Deptor, Tpx2, Tbc1d30, Card10, Crbn, Dok7, Sh3bp4,
Gadd45b, Psmd3, Rhoc, Wee2, Rassf2, Nlgn3, Cdkn2c, Pik3r5, Spdya, Pkib, Rasgrf2, Tom1l1, Gtf2f1, Prkar2a, Zgpat, Rapgef2, Bcr, Ghr, Nlgn1, Lgals9, Ppp2r5b, Myo5a, Ngb, Gas6, Traf4,
Cln3, Pik3cg, Stim2, Dennd1a, Casq1, Vangl2, Hsph1, Asph, Kcne1, Dusp10, Dusp7, Large1, Grip1, Htr3b, Pdgfc, Akap5, Ngef, Vsir, Adora2b, Psmd11, Cnih2, Slamf8, Uvrag, Sirt1, Kitl,
Ptpn22, Ilk, Hsp90aa1, Hrh3, Camkk2, Lrch1, Sdhaf4, Cacul1, Dnaja1, Stradb, Serpine1, Xrcc4, Cdc25b, Adgrv1, Dnm1l, Wnk1, Tlr6, Amot, Palm, Tfap4, Notch1, Plxnb3, Lrrc55, Snap25, Arrb1,
Vmp1, Npm1, Vcpkmt, Rap1gap, Ube2i, Spatc1l, Akt1, Gopc, Prkrip1, Ctss, Pten, Arhgap24, Ssbp1, Cacnb3, Tmem168, Gper1, Kras, Tnf, Trib1, Dlg1, Pecam1, Epm2aip1, Psmd13, Sh3bp5, Dab2,
Syap1, Myo9b, Ralgapa1, Prelid1, Tafa4, Pfkfb1, Tpm2, Arrdc4, Mapk8ip1, Jmjd8, Stac, Lynx1, Renbp, Kcna1, Rhoa, Ccar2, Zc3hav1, Edn1, Agrn, Atp5if1, Cdk12, Crb2, Hes1, Prdx5, Serpinb1c,
Irgm1, Lilra5, Adcy8, Vamp2, Wnt3a, Tlr9, Src, Zfp91, Abi3, Uri1, Arln, Ntrk1, Inca1, Bbln, Stil, Agap2, Ccdc125, Hgs, Fgd4, Psmc5, Tnnc1, Ptpn1, Rapgef1, Egln1, Clcn2,
Nes, Mapk8ip3, Arhgap35, Psmc6, Fetub, Slc1a1, Ntrk2, Casc3, Ppargc1a, Pik3r6, Hcn1, S100a10, Kcnk3, Kcnq1, Cdc42, Prex1, Cttnbp2nl, Lrrc38, Nf1, Ripor1, Oas1d, Iqsec3, Map4k2, Cfl1, Cnrip1,
Usp6nl, Fzd5, Kcne3, Itgb1, Dusp12, Kat2b, Lmo4, Tpd52l1, Ccs, Arfgef1, Ppp1r12a, Lgi1, Erln, Oas1c, Guca1a, Reln, Cacnb4, Setmar, Zp3, Sdc4, Cacng5, Rfc5, Grk6, Fgf18, Rgma,
Gabbr1, Ikbkb, Cav1, Mllt1, Tmed2, Cnr1, Hsp90ab1, Il1b, Gna13, Cacng4, Map2k1, Fgfr1, Garem1, Pum3, Psca, Adcy3, Ppia, Gsg1l, Mkks, Fabp1, Akap13, Tirap, Fgfr2, Nod1, Hpca,
Vav1, Dysf, Esr1, Dph3, Tiam1, Egf, Tbc1d2, Spock3, Cnksr3, Arc, Dbndd2, S1pr1, Asic2, Cdc20, Oas1f, Ighe, Sphk2, Mmp2, Ecm1, Arhgap44, Sod2, Gnao1, Mapk14, Gpr35, Dtnbp1,
Prl3d1, Fgf2, Nolc1, Mad2l2, Lyset, Calm1, Park7, Mrln, Cacna1c, Blvra, Rangap1, Serpina1b, Rgs16, Smad3, Abl1, Dock8, Sash1, Arhgef19, Lmf1, Net1, Ereg, Fzd4, Tab2, Shisa7, Iqgap1,
Nppa, Tnnt3, Rnf180, Map3k10, Arhgef5, Nprl2, Dock10, Nmt1, Adcy2, Timp1, Nos3, Cimap3, Paqr3, Mcph1, Abcc1, Tmem132c, Stx4a, Tcl1, Amigo1, Rgp1, Fgfr4, Mastl, Ptk6, Por, Ddah1,
Cacna1a, Becn1, Grhl3, Tm9sf5, Mstn, Tmem106b, Fabp4, Gsk3b, Eif4a2, Syde1, Spindoc, Wnk4, Socs5, Srgap2, Nhlrc1, Coa8, Srcin1, Plec, Nherf1, Bmp4, Map2k6, Mapk3, Atp7a, Rgs8, Phb2,
Drd5, Nosip, Popdc1, Nf2, Fgf12, Serpinb1a, Drd2, Jph3, Cib1, Vegfc, Csk, Mst1, Atpsckmt, Taok3, Itga2, Shb, Shisa9, Kcnrg, Nvl, Tafa1, Slc27a4, Gnai2, Adcy4, Htr2a, Hnf1a,
Ccny, Usp17le, Pla2g6, Chrna3, Oas3, Adcy7, Wrn, Dnajb2, Cdkn2a, Tbc1d7, Hfe, Napb, Agt, Cast, Snx9, Akirin2, Cracr2a, Rgn, Ttc8, Bmi1, Tgfb2, Igf1, Psenen, Fbxo7, Map3k11,
Stfa2, Mapk8, Timp2, Myh6, Hmga2, Svbp, Agtr1a, Taf7, Ccdc88a, Sympk, Zfp36, Strada, Tsc2, Fcer1a, Adrb2, Psmd14, Lrrc26, Angptl4, Mt3, Rasgrf1, Rgs14, Rgs9, Mrnip, Gadd45a, Lhcgr,
Wnt5a, Adrb1, Il3, Dock11, Ehd3, Clps, Ceacam1, Dstyk, Adcy1, Kctd7, Dnm2, Ajuba, Hmgcr, Efhb, Traf6, Lats1, Stfa1, Prpsap1, Nipsnap2, Slamf1, Rps2, Vldlr, Fdx1, Tsacc

Set: GOBP_REGULATION_OF_MOLECULAR_FUNCTION
regulation of molecular function
Exact source: GO:0065009
